Curated Gene Ontology annotations of one organism
Evidence codes: EXP inferred from experiment

extracellular region (cellular component, GO:0005576)
- P0DQQ6 (Alpha-conotoxin MilIA): located in, EXP PMID:31527432

Organism: Conus milneedwardsi
